Organism: Homo sapiens
Source: DisGeNET, all sources
Class: Anatomical Abnormality

Score 0.3 or more (1):
MED12L

Score 0.1 to 0.3 (16):
GSN, MSH6, IFNGR1, RPSA, MLH1, MSH2, MUSK, PMS2, POR, RPGRIP1L, ABCA12, MCOLN1, TTC7A, CC2D2A, TMEM67, SLC34A3

Disease: Abnormality of abdomen morphology
UMLS: C4020869
